# mmu-miR-28a-5p

Organism: Mus musculus
Source: DIANA-TarBase v9

Targets supported by HITS-CLIP (1762):
1810055G02Rik, 2310002L09Rik, 2310022A10Rik, 3425401B19Rik, 4833439L19Rik, 5730455P16Rik, Aacs, Aadac, Aadat, Aagab, Aars1, Aass, Aatk, Abca1, Abca12, Abca3, Abca6, Abcb10, Abcb11, Abcc1, Abcc3, Abhd17b, Abhd4, Abi1, Abl2,
Acaa1a, Acaa1b, Acadvl, Acap2, Acbd3, Acbd5, Acly, Acmsd, Aco2, Acot7, Acox1, Acox2, Acsl4, Actb, Actmap, Actn4, Actr3, Adam10, Adgre1, Adgre4, Adhfe1, Adipor2, Adnp, Adnp2, Adprhl1,
Adss2, Aebp2, Aff1, Afm, Agap2, Agfg1, Agpat3, Agtrap, Agxt, Ahctf1, Ahdc1, Ahnak, Ahr, Ahsa1, Ahsa2, AI182371, Aig1, Ak2, Akap13, Akap6, Alas1, Alb, Aldh18a1, Aldh1l1, Aldh2,
Aldh3a2, Alg14, Alpk3, Ambp, Ank, Ankfy1, Ankrd11, Ankrd17, Ankrd23, Ankrd44, Anks1, Ano10, Ano6, Anp32e, Ap1g1, Ap2a2, Ap2b1, Ap3b1, Ap4s1, Apbb1ip, Apbb2, Apex1, Api5, Apoa5, Apob,
Aqp11, Aqp7, Arap1, Arap3, Arf3, Arfgef1, Arfip2, Arhgap10, Arhgap11a, Arhgap12, Arhgap21, Arhgap30, Arhgap31, Arhgap32, Arhgap35, Arhgdia, Arhgef1, Arhgef11, Arhgef12, Arhgef5, Arhgef7, Arid2, Arih1, Arl5b, Arpc1a,
Arrb1, Asap1, Asb15, Ascc3, Asf1a, Ash1l, Ash2l, Asph, Ate1, Atf4, Atf7ip, Atg101, Atg13, Atmin, Atn1, Atosa, Atp11c, Atp1a1, Atp1a2, Atp1b3, Atp2a2, Atp2b1, Atp2b4, Atp2c1, Atp5f1a,
Atp5f1b, Atp6v0a2, Atp6v1c1, Atp6v1d, Atp6v1h, Atpaf2, Atrn, Atrx, Atxn1, Atxn1l, Atxn2, Atxn2l, Atxn7, Atxn7l1, Auh, Auts2, Azi2, Bach2, Bag4, Bag6, Baiap2l1, Baz1b, Baz2a, Bbip1, BC004004,
BC031181, Bcar1, Bcat2, Bcl11b, Bcl2l11, Bcl6, Bclaf1, Bet1l, Bhlhe40, Birc6, Bkgd, Bltp1, Bltp2, Bltp3b, Bmp1, Bmp2k, Bnip2, Bpnt1, Bptf, Braf, Brd1, Brd4, Brwd1, Bscl2, Btaf1,
Btbd7, Btc, Btg2, Bysl, C030006K11Rik, C1galt1, C1qa, C1rl, C2cd2, C2cd2l, C4b, C8b, C9, C9orf72, Ca3, Cacna1c, Cad, Cadm1, Cald1, Calr, Calu, Camk2n1, Camsap2, Cap1, Cars1,
Casz1, Cav2, Cbfa2t2, Cbl, Cbs, Cbx5, Ccdc141, Ccnd2, Ccnd3, Ccnl1, Ccnt2, Ccr5, Cct2, Cct3, Cct8, Cd300lb, Cd36, Cd44, Cd81, Cd93, Cdc40, Cdc42se2, Cdca4, Cdip1, Cdk13,
Cdk14, Cdk5rap3, Cdk6, Cdkn2d, Cdr2, Cds1, Cebpa, Celf1, Cenpp, Cep170, Cep295, Cep350, Cep85l, Cers5, Cers6, Ces1f, Ces1g, Ces2a, Ces3a, Cfi, Cfl1, Cgnl1, Ch25h, Chchd3, Chd1,
Chd4, Chd8, Chdh, Chpf2, Chrac1, Chuk, Ciao2b, Cideb, Cisd2, Cish, Ciz1, Clasp2, Clcc1, Clcn3, Clcn7, Clec16a, Clic4, Clip1, Clk2, Cln3, Cln8, Clptm1, Cluh, Clybl, Cmah,
Cmas, Cmtm8, Cmtr1, Cmya5, Cnih1, Cnnm3, Cnot1, Cnot4, Cnot6l, Cntrl, Cog1, Col18a1, Col3a1, Col4a2, Commd9, Comt, Copb2, Copg1, Cops2, Cops3, Cops7a, Copz1, Coq5, Coq8a, Cox14,
Cox15, Cox17, Cox4i1, Cpd, Cpeb4, Cped1, Cpn1, Cpn2, Cps1, Cpsf1, Cpsf6, Cpt2, Crat, Crbn, Crem, Crls1, Crnkl1, Crp, Crybg1, Cs, Csde1, Csnk1a1, Cst9, Cstf2t, Cstf3,
Ctc1, Ctcf, Ctdp1, Ctnnal1, Ctnnb1, Ctnnd1, Ctnnd2, Ctps1, Ctsa, Ctsb, Ctsl, Cttnbp2nl, Cutc, Cux1, Cxcl12, Cyb5b, Cyc1, Cyp1a2, Cyp27a1, Cyp2a5, Cyp2e1, Cyp7b1, Cyth4, Daam1, Dact2,
Dag1, Dap, Dap3, Dapk1, Dcaf10, Dcaf11, Dcaf8, Dcp1a, Dctn1, Ddb1, Ddx17, Ddx24, Ddx3x, Ddx5, Ddx50, Ddx51, Ddx6, Decr1, Decr2, Dennd4c, Dennd5b, Depdc5, Derl2, Desi1, Dgat2,
Dgkd, Dhcr24, Dhx16, Dhx29, Dhx35, Dip2c, Dis3l, Dlc1, Dlst, Dmgdh, Dmxl1, Dmxl2, Dnajb11, Dnajb9, Dnajc10, Dnajc18, Dnmbp, Dnmt3a, Dnpep, Dock10, Dock2, Dock4, Dop1a, Dot1l, Dpf2,
Dpyd, Dram2, Drg1, Dsel, Dsp, Dstyk, Dtymk, Dusp1, Dusp4, Dync1h1, Dynll2, Dyrk1a, Dyrk1b, Ecd, Echdc3, Ecpas, Ecsit, Edc4, Edf1, Ednra, Eea1, Eef1a1, Efemp2, Eftud2, Ehbp1,
Ehd1, Ehd3, Ehmt1, Ei24, Eif2ak1, Eif2ak3, Eif2d, Eif2s3y, Eif3a, Eif3b, Eif3c, Eif3i, Eif3l, Eif4a1, Eif4b, Eif4e2, Eif4ebp2, Eif4enif1, Eif4g1, Eif4g2, Eif4g3, Eif5a, Elf1, Elf2, Elf4,
Elk3, Ell, Ell2, Elmo1, Eloa, Elovl5, Emc4, Emc8, Emilin2, Eml4, Eng, Enho, Enpp1, Enpp2, Enpp3, Ep300, Ep400, Epb41, Ephx1, Ephx2, Eppk1, Eps15, Erbb2, Erc1, Ercc3,
Ergic3, Erp44, Errfi1, Etaa1, Etf1, Etfa, Etfdh, Etnppl, Exoc3, Exoc4, Exph5, Ezh2, F2, F5, F8, Faf1, Fahd2a, Fam168a, Fam193a, Fam219a, Fam53b, Fasn, Fat1, Fblim1, Fbp1,
Fbxl18, Fbxl5, Fbxo21, Fbxo3, Fbxo32, Fbxo42, Fbxw11, Fbxw2, Fech, Fem1a, Fem1c, Fga, Fgl1, Fhip2a, Fhod1, Fip1l1, Fkbp15, Fkbp4, Fkbp8, Flii, Flnb, Flnc, Flt1, Fmn1, Fmnl1,
Fmnl2, Fn1, Fn3krp, Fnbp1l, Fndc3a, Fnip2, Fosb, Foxa3, Foxj3, Foxk1, Foxk2, Fpgs, Frmd4a, Frmd4b, Frmd5, Fstl1, Ftcd, Fto, Fubp1, Furin, Fxr2, Fyttd1, Fzr1, G3bp1, G3bp2,
G6pdx, Gabarapl1, Galm, Galt, Gan, Ganab, Gas7, Gatad2b, Gatb, Gbe1, Gbf1, Gcdh, Gckr, Gclc, Gcnt1, Gcsh, Gdi2, Gga2, Gigyf2, Gins4, Gja1, Gk, Glcci1, Gldc, Glg1,
Gls, Gls2, Glud1, Glyctk, Gm20441, Gm20695, Gm21988, Gm42417, Gm49368, Gm49378, Gmps, Gnas, Gnb1, Gne, Gnl3l, Gnptab, Gns, Golga2, Golgb1, Golph3l, Got1, Got2, Gpcpd1, Gpnmb, Grb10,
Grb2, Grb7, Grina, Grk2, Grn, Grwd1, Gsk3a, Gsk3b, Gsta4, Gstm1, Gstz1, Gtf2h4, Gtf3c2, Gtf3c4, Gucy1a2, Gys2, H13, H1f0, H2-M3, Habp2, Hacd2, Hacd3, Hace1, Hadha, Hapstr1,
Hcfc2, Hdac3, Hdac9, Hdlbp, Heatr5a, Heatr5b, Hectd1, Hectd4, Helb, Helz2, Herc1, Herc2, Herpud1, Hey2, Hibch, Hic1, Hif1a, Hif1an, Hint2, Hipk1, Hipk2, Hivep2, Hk3, Hmgcs2, Hmgxb3,
Hnf1b, Hnf4a, Hnrnpa2b1, Hnrnph1, Hnrnpk, Hnrnpl, Hnrnpu, Hoxa5, Hp1bp3, Hsd17b4, Hsp90ab1, Hspa4, Hspa4l, Hspa9, Htt, Huwe1, Iba57, Ice2, Icmt, Ide, Idh1, Ido2, Idua, Ifitm3, Ifnar1,
Igfbp7, Igsf11, Ikbkb, Ikzf4, Il11ra1, Il1r1, Il3ra, Il4ra, Il6st, Ilk, Immt, Impa1, Inafm2, Incenp, Inf2, Inhca, Ino80d, Inpp5j, Inppl1, Insr, Ints11, Ints2, Ints3, Ints8, Ip6k1,
Ipo4, Ipo5, Ipo9, Iqgap1, Iqgap3, Iqsec1, Irak3, Ireb2, Irf2, Irf5, Isca2, Isg20l2, Isoc1, Isoc2a, Ist1, Itga5, Itga9, Itih2, Itm2b, Itpr1, Itprid2, Itsn2, Ivd, Ivns1abp, Jade1,
Jade2, Jcad, Jmjd1c, Jpt1, Jund, Jup, Kank2, Kansl1, Kansl3, Kantr, Kat14, Kat5, Kat6a, Kat6b, Kat7, Katnbl1, Kcmf1, Kcnk13, Kcnn4, Kcnv2, Kctd15, Kctd5, Kdelr2, Kdm3b, Kdm4a,
Kdm6b, Kdr, Khdc4, Khdrbs1, Khk, Khnyn, Kif1b, Kif2a, Kif5b, Kifbp, Klf6, Klf8, Klhdc10, Klhl21, Klhl24, Klhl30, Klhl40, Klhl7, Klhl9, Kmo, Kmt2a, Kmt2b, Kmt2c, Kmt2d, Kmt2e,
Kpna1, Kpna4, Kpnb1, Krcc1, Kremen1, Krit1, Lactb, Lamp1, Lamp2, Laptm5, Larp1, Larp4, Lbh, Lbp, Ldlr, Letm1, Lifr, Lima1, Lipt2, Lmbrd2, Lmna, Lmnb1, Lnpep, Lonp1, Lpgat1,
Lpin1, Lpin2, Lrch3, Lrg1, Lrif1, Lrp1, Lrp4, Lrrc10, Lrrc57, Lrrc58, Lrrc8a, Lsmem2, Ly6e, Lyar, Lypla1, Lyst, Lztfl1, Macf1, Macir, Macroh2a1, Maged1, Man2b1, Map3k20, Mapk14, Mapk8ip3,
Mapk9, Marchf5, Marchf6, Marf1, Mark3, Marveld1, Mast2, Mau2, Mavs, Maz, Mbd4, Mbnl2, Mboat7, Mccc2, Mcfd2, Mcl1, Mcm4, Mcmbp, Mcrip2, Mdh1, Mdh2, Mdn1, Med1, Med13, Med13l,
Med14, Med16, Med20, Med23, Med25, Meis2, Metrnl, Mfsd1, Mga, Mgat5, Mia2, Mia3, Mical2, Mindy3, Mkln1, Mknk1, Mknk2, Mllt10, Mlxip, Mlxipl, Mmadhc, Mmp14, Mob1a, Mon2, Morf4l2,
Mpi, Mprip, Mpst, Mpv17, Mrpl15, Mrpl32, Mrpl37, Mrpl52, Mrps14, Mrps18a, Mrps18c, Mrtfb, Msmo1, Msn, Msra, Msrb1, Mt1, Mt2, Mtarc1, Mtf1, Mtif2, Mtmr10, Mtmr3, Mtmr4, Mtor,
Mtpap, Mtpn, Mtx2, Myadml2, Mybbp1a, Mycbp2, Mydgf, Myo10, Myo18a, Myo1c, Myo1e, Myo1f, Myo5a, Myo7a, Myo9b, Myom2, Naa25, Naa30, Naa60, Nab2, Naca, Naif1, Nampt, Napa, Napg,
Nars1, Nat8f1, Nav2, Nbeal1, Nbeal2, Nbn, Nbr1, Nckap1, Nckap1l, Ncln, Ncoa1, Ncoa3, Ncoa6, Ncor1, Ncstn, Ndfip1, Ndst2, Ndufa8, Ndufaf5, Ndufs2, Ndufs3, Ndufs8, Nelfa, Nelfb, Neu1,
Nf1, Nf2, Nfam1, Nfat5, Nfatc2, Nfatc3, Nfia, Nfu1, Nfxl1, Niban2, Nipbl, Nisch, Nkiras1, Nktr, Nln, Nlrc5, Nmnat3, Nmrk1, Nmt1, Noct, Nol7, Nolc1, Nop2, Nos1ap, Nos3,
Notch1, Notch2, Nploc4, Nptn, Nr1d2, Nr1h3, Nr2f6, Nr3c1, Nr3c2, Nras, Nrdc, Nrip1, Nrn1, Nrp2, Nsd1, Nsd2, Nsd3, Nsrp1, Nt5c2, Nubp2, Nucb1, Nucleolin, Nufip1, Nufip2, Nup155,
Nup42, Nup58, Nvl, Nxf1, Oasl2, Obscn, Obsl1, Odc1, Odr4, Oga, Ogdh, Ogfr, Ogt, Opa1, Optn, Ormdl1, Os9, Osbpl1a, Osbpl2, Osbpl3, Osbpl9, Ostf1, Otc, Otud4, Otulin,
Oxld1, Oxsr1, P4ha1, Pabpc1, Pafah1b1, Pah, Pakap, Pan3, Pank1, Pank3, Paqr9, Parp1, Parp10, Parp14, Parp2, Pars2, Pbx3, Pccb, Pcdh1, Pcnx3, Pctp, Pcx, Pdcd4, Pde3a, Pde4b,
Pdhx, Pdia3, Pdia4, Pdia5, Pdk2, Pdlim5, Pdp2, Pds5b, Pdzd8, Peak1, Pear1, Pef1, Pex11a, Pex2, Pex6, Pex7, Pgm5, Pgrmc2, Phactr2, Phaf1, Phf12, Phf23, Phf3, Phka2, Phkg1,
Phlpp1, Phyh, Pi4kb, Pias1, Pias4, Pigf, Pigm, Pign, Pigu, Pik3cg, Pik3r1, Pik3r4, Pikfyve, Pip4k2a, Pip5k1c, Pitpna, Pja2, Pkp4, Plau, Plbd2, Plcb2, Plcg2, Pld4, Plec, Plekha6,
Plekhg3, Plekhh3, Plekhm2, Plekho2, Plod2, Plpbp, Pls3, Pltp, Plxnb1, Plxnc1, Plxnd1, Pmp22, Pmpca, Pnrc1, Pola1, Poldip2, Pole4, Polr1a, Polr3f, Polrmt, Pom121, Pomt2, Pon2, Postn, Pou2f2,
Ppara, Ppargc1b, Ppil1, Ppm1k, Ppp1r10, Ppp1r13b, Ppp1r3a, Ppp1r3b, Ppp2ca, Ppp2r1a, Ppp6r1, Ppp6r2, Pramel12, Prcc, Prdm10, Preb, Prepl, Prkaa2, Prkaca, Prkag2, Prkar1a, Prkar2a, Prkcd, Prmt5, Pros1,
Proser1, Prox1, Prpf19, Prpf31, Prpf4, Prpf8, Prr14l, Prrc2a, Prrc2c, Prune2, Psap, Psen1, Pskh1, Psma5, Psma6, Psmb2, Psmb4, Psmc5, Psmd3, Psmd8, Psme3, Psmg1, Ptafr, Ptcd3, Pten,
Ptgfrn, Ptgr3, Ptk2, Ptms, Ptpn21, Ptprb, Pttg1, Pum1, Pum2, Pura, Purb, Pxmp4, Pycard, Pygl, Qars1, Qdpr, Qki, Qrich1, Rab10, Rab11a, Rab11fip1, Rab21, Rab32, Rab35, Rab3gap1,
Rab8b, Rabac1, Rack1, Rad18, Rad54l2, Ralgapa1, Ralgapb, Raly, Ranbp2, Rangap1, Rap1b, Rap1gds1, Rapgef1, Raph1, Rapsn, Rasa4, Rasal2, Rasgrf2, Rassf3, Rbbp5, Rbbp6, Rbm14, Rbm25, Rbm39, Rc3h1,
Rc3h2, Rcc2, Rce1, Rela, Relch, Retreg2, Rfx7, Rgcc, Rgs2, Rhobtb1, Rhobtb2, Rhog, Rictor, Rin2, Rint1, Rlf, Rlim, Rmp64, Rnase4, Rnasek, Rnf10, Rnf115, Rnf138, Rnf139, Rnf144b,
Rnf185, Rnf213, Rnf31, Rnf38, Rpn1, Rps14, Rps2, Rps6ka3, Rptor, Rrad, Rragd, Rrbp1, Rreb1, Rrn3, Rsl1d1, Rtf1, Rtn3, Rtn4, Rttn, Rufy3, Rwdd4a, Rxra, Ryr2, S1pr2, Saal1,
Safb2, Samd8, Samd9l, Samtor, Sash1, Sbno2, Scaf11, Scamp3, Scamp5, Scarb2, Scd1, Scn5a, Scoc, Sdf4, Sdha, Sdhaf2, Sds, Sec13, Sec14l2, Sec16a, Sec16b, Sec23b, Sec24a, Sec24c, Sec24d,
Sec31a, Sec61a1, Sec63, Sel1l, Selenbp1, Selenoo, Sema3f, Sema4d, Sema6d, Sepsecs, Septin11, Septin6, Serpina1d, Serpina1e, Serpinf1, Serpinf2, Serping1, Sertad2, Sesn2, Setd1a, Setx, Sf3b1, Sf3b2, Sfmbt1, Sgpl1,
Sh3bgr, Sh3pxd2a, Sh3pxd2b, Sh3rf2, Sh3tc1, Shank3, Shkbp1, Shroom1, Siae, Siglec1, Sigmar1, Sik1, Sik3, Sirt3, Skp1, Slc16a10, Slc16a12, Slc17a3, Slc23a2, Slc25a1, Slc25a12, Slc25a13, Slc25a24, Slc25a25, Slc25a28,
Slc25a3, Slc25a39, Slc25a42, Slc27a5, Slc2a2, Slc2a6, Slc30a7, Slc30a9, Slc31a1, Slc35d2, Slc35e1, Slc35f5, Slc35h1, Slc36a1, Slc38a1, Slc38a10, Slc38a4, Slc39a1, Slc39a11, Slc39a14, Slc39a7, Slc40a1, Slc43a2, Slc45a3, Slc45a4,
Slc49a4, Slc4a4, Slc50a1, Slc5a3, Slc6a12, Slc6a8, Slc7a1, Slc7a8, Slc9a1, Slco1b2, Slco4a1, Slk, Slmap, Smad2, Smad9, Smarca2, Smarcc1, Smarcc2, Smarcd3, Smc2, Smg1, Smg7, Smg8, Smim13, Smim14,
Snf8, Snrk, Snrnp200, Snrpa, Snx12, Snx2, Snx20, Snx27, Snx5, Soat2, Sobp, Socs7, Son, Sort1, Sos2, Sox18, Sp1, Spag9, Specc1, Sphk2, Spi1, Spry4, Sptan1, Sptb, Sptbn1,
Sqle, Srcap, Srebf1, Srebf2, Srm, Srp14, Srp72, Srpra, Srprb, Srrm2, Srrt, Srsf2, Srsf5, Ssbp3, Ssh2, Ssrp1, St3gal5, Stab1, Stab2, Stam, Stard10, Stat3, Stat5b, Stk25, Stk3,
Stk35, Strn, Strn3, Stt3a, Stt3b, Stub1, Stx6, Stxbp3, Stxbp5, Suclg1, Suds3, Sugp1, Sult1d1, Supt16, Surf4, Susd6, Svep1, Svil, Syne1, Synj1, Synpo2, Synrg, Syvn1, Tab2, Tacc2,
Taf6, Taok1, Tapbp, Tasl, Tasor2, Tbc1d1, Tbc1d13, Tbc1d24, Tbcb, Tbce, Tbrg4, Tcf12, Tcn2, Tcp1, Tdo2, Tdrd7, Tedc2, Tef, Tent5c, Terf1, Tet1, Tet2, Tet3, Tex10, Tfeb,
Tgfb1, Tgif1, Tgoln1, Thbd, Them4, Thoc1, Thsd7a, Timm13, Timm17b, Timm44, Tinagl1, Tk1, Tkfc, Tle1, Tle4, Tle5, Tln1, Tlr9, Tm7sf3, Tm9sf1, Tmbim1, Tmbim6, Tmem115, Tmem131l, Tmem164,
Tmem184b, Tmem209, Tmem245, Tmem256, Tmem258, Tmem53, Tmem59, Tmem62, Tmem64, Tmem82, Tmem86b, Tmem94, Tmod1, Tmt1b, Tnf, Tnfrsf11a, Tnip3, Tnks2, Tnni3, Tnpo1, Tnpo3, Tnrc6b, Tns1, Tns3, Togaram1,
Tomm70a, Top1, Tor1aip1, Tor2a, Tpcn1, Tpr, Trak1, Trappc8, Trdn, Trib1, Trim21, Trim25, Trim28, Trim33, Trim44, Trim63, Trim72, Trim8, Trio, Trip11, Trip12, Trmt1l, Trnau1ap, Trp53, Trp53inp2,
Trpc4ap, Trps1, Trrap, Trub1, Tsc22d1, Tspan14, Tspyl1, Ttc17, Ttc39b, Ttc39c, Ttc7, Ttll4, Ttn, Tuba4a, Tubb5, Tusc2, Tut1, Tut4, Tut7, Twf1, Twf2, Txlnb, Txndc11, Txndc5, Txnl1,
Uba1, Uba3, Ubap2l, Ube2e2, Ube2o, Ube2r2, Ube3b, Ube4a, Ubn1, Ubn2, Ubqln1, Ubqln4, Ubr2, Ubr3, Ubr4, Ubr5, Ubtf, Ubxn4, Uck2, Uggt1, Ugt2b34, Uhrf2, Ulk3, Umps, Unk,
Uqcrc1, Uqcrc2, Uqcrh, Urah, Use1, Usp12, Usp24, Usp25, Usp28, Usp33, Usp34, Usp37, Usp38, Usp4, Usp47, Usp48, Usp5, Usp8, Utp3, Vac14, Vars1, Vcl, Virma, Vps13a, Vps13b,
Vps13d, Vps16, Vps28, Vps35, Vps39, Vps50, Vps51, Vwa8, Wapl, Wasf2, Washc2, Wasl, Wbp1l, Wbp4, Wdfy3, Wdfy4, Wdr11, Wdr3, Wdr48, Wdr83os, Wnk1, Wnk4, Xbp1, Xdh, Xirp1,
Xpo5, Xpo7, Yars1, Yeats2, Ylpm1, Yme1l1, Ypel5, Ythdf2, Ythdf3, Ywhae, Zbed6, Zbtb20, Zbtb24, Zbtb35, Zbtb38, Zbtb4, Zbtb40, Zbtb47, Zbtb6, Zbtb7b, Zc2hc1a, Zc3h10, Zc3hc1, Zcrb1, Zdhhc14,
Zdhhc21, Zdhhc6, Zeb1, Zfc3h1, Zfp207, Zfp217, Zfp281, Zfp334, Zfp335, Zfp36l1, Zfp36l2, Zfp445, Zfp516, Zfp568, Zfp598, Zfp638, Zfp65, Zfp771, Zfp827, Zfp866, Zfp959, Zfyve26, Zhx1, Zhx3, Zmat3,
Zmiz1, Zmiz2, Zmym3, Zmym4, Zmym6, Znfx1, Zranb1, Zranb2, Zswim3, Zswim8, Zxdc, Zzef1

Targets supported by HITS-CLIP, qCLASH (7):
- Pycr3 (pyrroline-5-carboxylate reductase 3)
- Txnip (thioredoxin interacting protein)
- Prkaa1 (protein kinase, AMP-activated, alpha 1 catalytic subunit)
- N4bp1 (NEDD4 binding protein 1)
- Rab12 (RAB12, member RAS oncogene family)
- Ero1a (endoplasmic reticulum oxidoreductase 1 alpha)
- Cltc (clathrin heavy chain)

Targets supported by qCLASH (16):
Casd1 Ern1 Fbxo11 Gtpbp2 H2-D1 Hprt1 Imp4 Itpkb Med6 Nopchap1 Nup133 Ppp6c Rps4x Tank Tgs1 Tmem38b
